Compound: CHEMBL73495
Species: Homo sapiens
Database: DSigDB
Evidence: Therapeutic Target Database

Inhibitor (7):
- PRKCA (protein kinase C alpha)
- PRKCB (protein kinase C beta)
- PRKCD (protein kinase C delta)
- PRKCE (protein kinase C epsilon)
- PRKCG (protein kinase C gamma)
- PRKCQ (protein kinase C theta)
- PRKCZ (protein kinase C zeta)
